microRNA set: ABCD2
Species: Homo sapiens
Database: miEAA, miRTarBase mature

microRNAs (33):
- hsa-miR-5190
- hsa-miR-4276
- hsa-miR-3666
- hsa-miR-4722-3p
- hsa-miR-1208
- hsa-miR-576-5p
- hsa-miR-5586-5p
- hsa-miR-3074-5p
- hsa-miR-5003-3p
- hsa-miR-301a-3p
- hsa-miR-130b-3p
- hsa-miR-605-5p
- hsa-miR-8083
- hsa-miR-4699-3p
- hsa-miR-411-5p
- hsa-miR-4267
- hsa-miR-627-3p
- hsa-miR-3117-3p
- hsa-miR-6727-3p
- hsa-miR-4671-3p
- hsa-miR-4724-5p
- hsa-miR-3169
- hsa-miR-454-3p
- hsa-miR-15b-3p
- hsa-miR-4263
- hsa-miR-1257
- hsa-miR-5187-3p
- hsa-miR-4759
- hsa-miR-130a-3p
- hsa-miR-5094
- hsa-miR-4295
- hsa-miR-301b-3p
- hsa-miR-6747-3p
